Organism: Homo sapiens
Source: Rat Genome Database disease ontology annotations
Evidence codes: IAGP association of genotype and phenotype

Genes annotated directly (1):
- DMRT2 (doublesex and mab-3 related transcription factor 2): IAGP from OMIM

Disease: spondylocostal dysostosis 7
A spondylocostal dysostosis characterized by severe rib and vertebral malformations, which may result in lethal respiratory compromise that has material basis in homozygous mutation in the DMRT2 gene on chromosome 9p24.
Identifier: DOID:0061255
Synonyms: SCDO7; SPONDYLOCOSTAL DYSOSTOSIS 7, AUTOSOMAL RECESSIVE
Parent terms: is a Spondylocostal Dysostosis, Autosomal Recessive
